GOMF_TRNA_ADENINE_METHYLTRANSFERASE_ACTIVITY
Homo sapiens, MSigDB 2026.2.Hs, GO molecular function

tRNA (adenine) methyltransferase activity

Exact source: GO:0016426

Members (5):
- TRMO (tRNA methyltransferase O)
- TRMT10C (tRNA methyltransferase 10C, mitochondrial RNase P subunit)
- TRMT13 (tRNA methyltransferase 13)
- TRMT61A (tRNA methyltransferase 61A)
- TRMT61B (tRNA methyltransferase 61B)
